Gene set: female reproductive system
Species: Drosophila melanogaster
Database: FlyEnrichr library Anatomy GeneRIF
Set type: genes linked to the term through PubMed papers that mention both

Genes (28):
- lin-52 (lin-52)
- dpp (decapentaplegic)
- Cul2 (Cullin 2)
- N (Notch)
- Acf (ATP-dependent chromatin assembly factor large subunit)
- hh (hedgehog)
- Rbfox1 (RNA-binding Fox protein 1)
- Pak (p21-activated kinase)
- chinmo (Chronologically inappropriate morphogenesis)
- yki (yorkie)
- aub (aubergine)
- cas (castor)
- Mlh1 (Mlh1)
- Wnt6 (Wnt oncogene analog 6)
- mir-980 (mir-980 stem loop)
- Lmx1a (LIM homeobox transcription factor 1 alpha)
- eya (eyes absent)
- Set1 (SET domain containing 1)
- egg (eggless)
- Bre1 (Bre1)
- mir-125 (mir-125 stem loop)
- chic (chickadee)
- tra (transformer)
- kug (kugelei)
- brm (brahma)
- da (daughterless)
- eyg (eyegone)
- Su(var)3-3 (Suppressor of variegation 3-3)
